chronic inflammatory response
Bos taurus, Gene Ontology annotations

Inflammation of prolonged duration (weeks or months) in which active inflammation, tissue destruction, and attempts at repair are proceeding simultaneously. Although it may follow acute inflammation, chronic inflammation frequently begins insidiously, as a low-grade, smoldering, often asymptomatic response.

Identifier: GO:0002544
Parent terms: is a inflammatory response
Aspect: biological process
Evidence codes: IBA biological aspect of ancestor; IEA electronic annotation

Genes annotated directly (2):
- GSTCD (glutathione S-transferase C-terminal domain containing): involved in, IBA
- S100A9 (S100 calcium binding protein A9): involved in, IBA

Genes annotated directly: involved in, IEA (4):
THBS1 VNN1 SCN11A NFKBIZ
